# GABAergic neurons

Organism: Mus musculus
Source: PanglaoDB
Organ: Brain
Germ layer: Ectoderm

Canonical markers (13):
Dlx1 Gad1 Gad2 Mybpc1 Parm1 Pax2 Pvalb Sema3c Slc32a1 Slc6a1 Sst Tnfaip8l3 Vip

Other markers (2):
- Gabbr2 (gamma-aminobutyric acid type B receptor subunit 2)
- Gadd45b (growth arrest and DNA-damage-inducible 45 beta)
